Set: PMC3470785-NIHMS377161-supplement-12.pdf-301-AHCTF1 AHCTF1
Species: Homo sapiens
Database: Enrichr library Rummagene transcription factors
Study: PMC3470785
Set type: gene sets mined from supplementary tables of open-access papers
Resource: https://rummagene.com/

Genes (30):
ATP2C2, CENPI, ZMYND8, SRSF8, CTTN, VPS13A, MSR1, SP140, ANXA11, MPRIP, NFASC, EIF4A1, TIPRL, MEGF8, MYO9B, TOX3, N4BP3, DENND4A, PA2G4, HSPB6, BICD1, MAP3K1, FAM20B, XYLB, VAMP2,
BTF3, XPO6, CDK18, KIAA1549L, SP140L
